parents
Homo sapiens, Harmonizome dataset GeneRIF Biological Term Annotations

Set type: biological term
Association: gene-biological term associations from literature-supported statements describing functions of genes
Measurement: association by literature curation

Genes (112):
- ABCA12 (ATP binding cassette subfamily A member 12)
- ABCA3 (ATP binding cassette subfamily A member 3)
- ACE (angiotensin I converting enzyme)
- ALMS1 (ALMS1 centrosome and basal body associated protein)
- APP (amyloid beta precursor protein)
- ASAH1 (N-acylsphingosine amidohydrolase 1)
- ATP6V1B1 (ATPase H+ transporting V1 subunit B1)
- ATP7B (ATPase copper transporting beta)
- BCKDHA (branched chain keto acid dehydrogenase E1 subunit alpha)
- BDNF (brain derived neurotrophic factor)
- BEST1 (bestrophin 1)
- BGLAP (bone gamma-carboxyglutamate protein)
- CBS (cystathionine beta-synthase)
- CCR2 (C-C motif chemokine receptor 2)
- CDKN2A (cyclin dependent kinase inhibitor 2A)
- CLDN19 (claudin 19)
- COL2A1 (collagen type II alpha 1 chain)
- COMT (catechol-O-methyltransferase)
- CRB1 (crumbs cell polarity complex component 1)
- CREBBP (CREB binding lysine acetyltransferase)
- CRH (corticotropin releasing hormone)
- CYP11B2 (cytochrome P450 family 11 subfamily B member 2)
- CYP21A2 (cytochrome P450 family 21 subfamily A member 2)
- DCAF17 (DDB1 and CUL4 associated factor 17)
- DDB2 (damage specific DNA binding protein 2)
- DHCR7 (7-dehydrocholesterol reductase)
- DOCK8 (dedicator of cytokinesis 8)
- DRD1 (dopamine receptor D1)
- DRD4 (dopamine receptor D4)
- EFNB1 (ephrin B1)
- ESCO2 (establishment of sister chromatid cohesion N-acetyltransferase 2)
- F7 (coagulation factor VII)
- FGA (fibrinogen alpha chain)
- G6PC3 (glucose-6-phosphatase catalytic subunit 3)
- GABBR1 (gamma-aminobutyric acid type B receptor subunit 1)
- GAN (gigaxonin)
- GATA4 (GATA binding protein 4)
- GCK (glucokinase)
- GJB2 (gap junction protein beta 2)
- GJC2 (gap junction protein gamma 2)
- GNRHR (gonadotropin releasing hormone receptor)
- GSTM1 (glutathione S-transferase mu 1)
- GSTT1 (glutathione S-transferase theta 1)
- GUCY2D (guanylate cyclase 2D, retinal)
- HADHA (hydroxyacyl-CoA dehydrogenase trifunctional multienzyme complex subunit alpha)
- HBA1 (hemoglobin subunit alpha 1)
- HFM1 (helicase for meiosis 1)
- HLA-DRB1 (major histocompatibility complex, class II, DR beta 1)
- HOMEZ (homeobox and leucine zipper encoding)
- IL10 (interleukin 10)
- IL1RN (interleukin 1 receptor antagonist)
- KCNH2 (potassium voltage-gated channel subfamily H member 2)
- KIT (KIT proto-oncogene, receptor tyrosine kinase)
- LAMA3 (laminin subunit alpha 3)
- LEP (leptin)
- MAOA (monoamine oxidase A)
- MBL2 (mannose binding lectin 2)
- MFN2 (mitofusin 2)
- MITF (melanocyte inducing transcription factor)
- MSX1 (msh homeobox 1)
- MTHFR (methylenetetrahydrofolate reductase)
- MTR (5-methyltetrahydrofolate-homocysteine methyltransferase)
- MYH8 (myosin heavy chain 8)
- MYO5B (myosin VB)
- NAGLU (N-acetyl-alpha-glucosaminidase)
- NAIP (NLR family apoptosis inhibitory protein)
- NDUFS7 (NADH:ubiquinone oxidoreductase core subunit S7)
- NEB (nebulin)
- NLGN4X (neuroligin 4 X-linked)
- NPHS1 (NPHS1 adhesion molecule, nephrin)
- NPHS2 (NPHS2 stomatin family member, podocin)
- OTX2 (orthodenticle homeobox 2)
- OXTR (oxytocin receptor)
- PANK2 (pantothenate kinase 2)
- PAX3 (paired box 3)
- PAX6 (paired box 6)
- PEX6 (peroxisomal biogenesis factor 6)
- PHOX2B (paired like homeobox 2B)
- PMM2 (phosphomannomutase 2)
- PRDM9 (PR/SET domain 9)
- PROP1 (PROP paired-like homeobox 1)
- PRRX1 (paired related homeobox 1)
- PTF1A (pancreas associated transcription factor 1a)
- RXFP2 (relaxin family peptide receptor 2)
- RYR1 (ryanodine receptor 1)
- SACS (sacsin molecular chaperone)
- SCN1A (sodium voltage-gated channel alpha subunit 1)
- SCN9A (sodium voltage-gated channel alpha subunit 9)
- SCNN1A (sodium channel epithelial 1 subunit alpha)
- SFTPC (surfactant protein C)
- SHBG (sex hormone binding globulin)
- SHOX (SHOX homeobox)
- SLC19A2 (solute carrier family 19 member 2)
- SLC25A22 (solute carrier family 25 member 22)
- SLC29A3 (solute carrier family 29 member 3)
- SLC6A3 (solute carrier family 6 member 3)
- SLC6A4 (solute carrier family 6 member 4)
- SMN1 (survival of motor neuron 1, telomeric)
- SOST (sclerostin)
- SPINK1 (serine peptidase inhibitor Kazal type 1)
- SRD5A2 (steroid 5 alpha-reductase 2)
- TACR3 (tachykinin receptor 3)
- TF (transferrin)
- TGFB1 (transforming growth factor beta 1)
- TLR9 (toll like receptor 9)
- TMEM126A (transmembrane protein 126A)
- TP63 (tumor protein p63)
- TPO (thyroid peroxidase)
- TSC2 (TSC complex subunit 2)
- UGT1A1 (UDP glucuronosyltransferase family 1 member A1)
- VSX2 (visual system homeobox 2)
- VWF (von Willebrand factor)
